Organism: Homo sapiens
Source: Enrichr library Jensen COMPARTMENTS
Set type: proteins located in a subcellular compartment
Resource: http://compartments.jensenlab.org/

Genes (71):
GOLGA3 SAR1B CHSY3 GALNT2 CHPF2 SCFD1 POFUT4 FUT3 GOLPH3L NAGPA ST3GAL3 CSGALNACT1 APH1A TMEM115 GOLGA2 FUT5 FUT8 YIPF5 CHSY1 ST6GAL1 GOLGA8A CSGALNACT2 GOLGA8B FUT7 ST6GAL2
GAL3ST4 B4GALNT3 GAL3ST2 B3GALT6 B4GALT1 TMED2 B4GALT6 FUT1 FUT4 FUT6 GALNT1 GOLGA8IP GOLIM4 ARAP1 POFUT3 ST3GAL2 INPP5E FUT9 PSENEN SORT1 CANT1 B4GALT3 GPHRB MOB4 TMED3
B4GALT7 NSG2 B4GALT2 RAB21 HACE1 CHPF GOLPH3 B4GALT4 GAL3ST3 NUCB1 ST3GAL1 B4GALT5 GALNT3 GOLGA1 COG3 BCAP31 ASAP2 FUT2 ST3GAL4 B4GALNT4 PITPNM1

Set: Golgi cisterna membrane
